SLF1 (Homo sapiens): relations recorded in curated interaction databases

SLF1 interacts with BRCA1 (IntAct/BioGRID) [PMID 29656893]; CD8A (BioGRID) [PMID 33961781]; FTL (BioGRID) [PMID 33961781]; H4C1 (BioGRID) [PMID 30804502]; H4C11 (BioGRID) [PMID 30804502]; H4C12 (BioGRID) [PMID 30804502]; H4C13 (BioGRID) [PMID 30804502]; H4C14 (BioGRID) [PMID 30804502]; H4C15 (BioGRID) [PMID 30804502]; H4C16 (BioGRID) [PMID 30804502]; H4C2 (BioGRID) [PMID 30804502]; H4C3 (BioGRID) [PMID 30804502]; H4C4 (BioGRID) [PMID 30804502]; H4C5 (BioGRID) [PMID 30804502]; H4C6 (BioGRID) [PMID 30804502]; H4C8 (BioGRID) [PMID 30804502]; H4C9 (BioGRID) [PMID 30804502]; LARP7 (BioGRID) [PMID 29845934]; MAGEA10 (IntAct/BioGRID) [PMID 26186194, 28514442, 33961781]; NFKB1 (IntAct/BioGRID) [PMID 25609649, 35140242]; NSMCE4A (BioGRID) [PMID 33961781]; PARD6B (IntAct/BioGRID) [PMID 26496610]; PDIA6 (IntAct/BioGRID) [PMID 30021884]; PIPSL (BioGRID) [PMID 33961781]; PPM1F (BioGRID) [PMID 33961781].
SLF1 interacts with RAD18 (IntAct/BioGRID) [PMID 22036607, 24981860, 26496610, 33961781]; SIMC1 (IntAct) [PMID 36373674]; SLF2 (IntAct/BioGRID) [PMID 26496610, 32389690, 33961781, 36373674]; SMC5 (BioGRID) [PMID 33961781]; SMC6 (IntAct/BioGRID) [PMID 26496610]; UBE2A (BioGRID) [PMID 24981860, 25582440]; UBE2B (BioGRID) [PMID 25582440]; UBTF (IntAct/BioGRID) [PMID 30021884]; USP21 (BioGRID) [PMID 27621083].
SLF1 is in a complex with EID3 (IntAct) [PMID 14681455, 27427983, 32389690]; NSMCE1 (IntAct) [PMID 14681455, 27427983, 32389690]; NSMCE2 (IntAct) [PMID 14681455, 27427983, 32389690]; NSMCE3 (IntAct) [PMID 14681455, 27427983, 32389690]; NSMCE4A (IntAct) [PMID 14681455, 27427983, 32389690]; SLF2 (IntAct) [PMID 14681455, 27427983, 32389690]; SMC5 (IntAct) [PMID 14681455, 27427983, 32389690]; SMC6 (IntAct) [PMID 14681455, 27427983, 32389690].